Organism: Rattus norvegicus
Source: Rat Genome Database disease ontology annotations
Evidence codes: ISO sequence orthology

Genes annotated directly (1):
- Fbp2 (fructose-bisphosphatase 2): ISO from OMIM; ISO from ClinVar PMID:25741868

Disease: Childhood-Onset Remitting Leukodystrophy
A very rare autosomal dominant disorder characterized in some patients by onset of a metabolic crisis at the end of the first year of life that leads to widespread demyelination and leukodystrophy on brain imaging and a dramatic loss of developmental abilities. Caused by heterozygous mutation in the FBP2 gene on chromosome 9q22.
Identifier: DOID:9005894
Synonyms: CORLK
Parent terms: is a leukodystrophy
